Organism: Rattus norvegicus
Source: Rat Genome Database disease ontology annotations
Evidence codes: ISO sequence orthology

Genes annotated directly (1):
- Dnajc21 (DnaJ heat shock protein family (Hsp40) member C21): ISO from OMIM; ISO from ClinVar PMID:16199547

Disease: Bone Marrow Failure Syndrome 3
An autosomal recessive disorder characterized by onset of pancytopenia in early childhood.
Identifier: DOID:9005307
Synonyms: BMFS3; DNAJC21-RELATED CONDITION; DNAJC21-RELATED DISORDERS
Parent terms: is a Congenital Bone Marrow Failure Syndromes
